microRNA set: Taf7
Species: Mus musculus
Database: miEAA, NPInter mature

microRNAs (12):
- mmu-miR-1941-3p
- mmu-miR-1961
- mmu-miR-202-3p
- mmu-miR-21a-3p
- mmu-miR-29a-3p
- mmu-miR-29b-3p
- mmu-miR-29c-3p
- mmu-miR-3099-3p
- mmu-miR-324-3p
- mmu-miR-683
- mmu-miR-883a-3p
- mmu-miR-98-5p
